# GOCC_TRANS_GOLGI_NETWORK

Organism: Homo sapiens
Source: MSigDB 2026.2.Hs, GO cellular component

trans-Golgi network

Members (287):
AFTPH, AP1B1, AP1G1, AP1M1, AP1M2, AP1S1, AP1S2, AP1S3, AP2B1, AP3B1, AP3B2, AP3M1, AP3M2, AP4B1, AP4E1, AP4M1, AP4S1, APP, ARAP1, ARF1, ARFGEF1, ARFGEF2, ARFIP1, ARFIP2, ARFRP1,
ARL1, ARL5A, ARL5B, ARL5C, ASAP1, ATG9A, ATG9B, ATP2C1, ATP2C2, ATP7A, ATP7B, ATP8A1, ATP8A2, ATP8B1, ATP8B2, ATP8B3, ATP8B4, ATP9A, ATP9B, ATXN2, AZIN2, B4GALT5, BACE1, BACE2, BAIAP3,
BECN1, BICD1, BIRC6, BOK, BPNT2, C17orf75, CA4, CABP7, CALN1, CBY1, CCDC186, CCDC91, CD2AP, CD74, CDH1, CERK, CHAC1, CHID1, CHST2, CHST4, CHST5, CHST6, CIMAP3, CLASP2, CLBA1,
CLIP3, CLN3, CLTA, CLTB, CLTC, CLTCL1, CLVS1, CLVS2, CNST, COG1, COG2, COG3, COG4, COG5, COG6, COG7, COG8, CORO7, CPTP, CRACR2A, DENND5A, DNAAF6, DOP1A, DPY30, EIPR1,
ELAPOR1, FAM91A1, FCMR, FER1L6, FURIN, FUT4, FUT7, FUT9, GBA1, GBF1, GCC2, GCNT1, GGA1, GGA2, GGA3, GNAS, GOLGA1, GOLGA4, GOLPH3, GOLPH3L, GOLT1A, GORAB, GPER1, GPR108, GRN,
GSAP, HID1, HLA-DPA1, HLA-DPB1, HLA-DQA1, HLA-DQA2, HLA-DQB1, HLA-DQB2, HLA-DRA, HLA-DRB1, HLA-DRB3, HLA-DRB4, HLA-DRB5, HOOK2, HTR7, IGF2R, INPP5K, KIAA0319L, KIF13A, KLHL20, LAMP2, LAP3, LGR5, LGR6, LLGL1,
LRRK2, M6PR, MARCHF1, MARCHF4, MARCHF9, MLANA, MME, MMP24, MS4A6A, MS4A6E, MS4A7, MYO18A, MYO1B, NBEA, NDST1, NLRP3, NMNAT2, NSG1, NSG2, OCRL, OPTN, OSBP, OSBPL10, OSBPL11, OSBPL9,
OTOF, PARP12, PCSK1N, PCSK4, PCSK5, PCSK7, PHAF1, PHETA1, PHETA2, PI4K2A, PI4K2B, PI4KB, PICK1, PIK3C2A, PLD4, PLEKHA8, PLOD3, PLPP3, POSTN, PREPL, PRKD1, RAB10, RAB11A, RAB11FIP3, RAB13,
RAB14, RAB21, RAB29, RAB30, RAB31, RAB32, RAB38, RAB43, RAB6A, RAB7B, RAB8A, RAB9A, RABEPK, RAC1, RBFOX1, RELCH, RGP1, RGS20, RHOBTB3, RIC1, SCAMP1, SCAMP2, SCAMP3, SCAMP4, SCAMP5,
SCOC, SLC11A2, SLC24A5, SLC2A4, SLC30A5, SLC30A6, SLC35B2, SLC39A9, SLC66A2, SLC9A7, SLC9A8, SMPD4, SNAP25, SNX32, SNX9, SORL1, ST3GAL1, STING1, STX10, STX11, STX16, STX4, STX6, STX8, SYS1,
SYT11, TAS2R16, TBC1D23, TEPSIN, TGFBI, TGOLN2, TJAP1, TMEM165, TMEM230, TMEM45B, TMEM79, TPST2, TRAPPC6A, TRAPPC6B, TRAPPC9, TTPAL, USP6NL, VAMP2, VAMP3, VAMP4, VAMP5, VAMP7, VPS13B, VPS51, VPS52,
VPS53, VPS54, VTI1A, WDR11, WIPI1, WLS, YIPF1, YIPF2, YIPF4, YIPF5, YIPF6, YIPF7

Exact source: GO:0005802
